Organism: Canis lupus familiaris
Source: Gene Ontology annotations
Aspect: biological process
Evidence codes: IBA biological aspect of ancestor; IEA electronic annotation

Genes annotated directly (8):
- A0A8I3PEL8: involved in, IBA
- CYCS (cytochrome c, somatic): involved in, IBA
- CYTB (cytochrome b): involved in, IBA; IEA
- UQCC3 (ubiquinol-cytochrome c reductase complex assembly factor 3): involved in, IBA; IEA
- UQCR11 (ubiquinol-cytochrome c reductase, complex III subunit XI): involved in, IEA
- UQCRFS1 (ubiquinol-cytochrome c reductase, Rieske iron-sulfur polypeptide 1): involved in, IBA
- UQCRH (ubiquinol-cytochrome c reductase hinge protein): involved in, IEA; IBA
- UQCRQ (ubiquinol-cytochrome c reductase complex III subunit VII): involved in, IEA; IBA

GO term: mitochondrial electron transport, ubiquinol to cytochrome c
The transfer of electrons from ubiquinol to cytochrome c that occurs during oxidative phosphorylation, mediated by the multisubunit enzyme known as complex III.
Identifier: GO:0006122
Parent terms: is a aerobic electron transport chain; part of mitochondrial ATP synthesis coupled electron transport
